Disease: Idiopathic Basal Ganglia Calcification 1
Species: Homo sapiens
Database: Rat Genome Database disease ontology annotations
Description: Familial idiopathic basal ganglia calcification (IBGC) is characterized by bilateral basal ganglia calcification and has been associated with a variety of neurologic, cognitive, and psychiatric abnormalities. However, some affected individuals may be clinically asymptomatic. (OMIM)
Identifier: DOID:9007546
Synonyms: adult-onset idiopathic nonarteriosclerotic cerebral calcification; bilateral striopallidodentate calcinosis; BSPDC; Cerebrovascular ferrocalcinosis; Familial idiopathic basal ganglia calcification; Fibgc
Parent terms: is a basal ganglia calcification; is a neurodegenerative disease
Evidence codes: EXP inferred from experiment; IAGP association of genotype and phenotype

Genes annotated directly (4):
- DUOX2 (dual oxidase 2): IAGP from ClinVar
- SLC20A2 (solute carrier family 20 member 2): EXP from CTD PMID:22327515; IAGP from ClinVar; IAGP from OMIM; 11 more
- PDGFB (platelet derived growth factor subunit B): EXP from CTD PMID:23913003; IAGP from ClinVar PMID:25741868
- PDGFRB (platelet derived growth factor receptor beta): EXP from CTD; IAGP from ClinVar PMID:25741868

Genes annotated directly: EXP from CTD (4):
- JAM2 (junctional adhesion molecule 2)
- MYORG (myogenesis regulating glycosidase)
- NAA60 (N-alpha-acetyltransferase 60, NatF catalytic subunit)
- XPR1 (xenotropic and polytropic retrovirus receptor 1)
